Organism: Danio rerio
Source: Gene Ontology annotations
Aspect: molecular function
Evidence codes: IBA biological aspect of ancestor

Genes annotated directly (2):
- bnip4 (BCL2 interacting protein 4): enables, IBA
- bnip3 (BCL2 interacting protein 3): enables, IBA

GO term: mitochondrion autophagosome adaptor activity
The binding activity of a molecule that brings together a mitochondrial membrane and an autophagosome membrane during mitophagy.
Identifier: GO:0140580
Synonyms: mitophagy receptor
Parent terms: is a autophagosome-membrane adaptor activity
